# EGF-domain serine xylosyltransferase activity

Organism: Macaca mulatta
Source: Gene Ontology annotations
Aspect: molecular function
Evidence codes: IEA electronic annotation

Catalyses the reaction: UDP-alpha-D-xylose + [protein with EGF-like domain]-L-serine = UDP + [protein with EGF-like domain]-3-O-(beta-D-xylosyl)-L-serine.

Genes annotated directly (2):
- EXPH5 (exophilin 5): enables, IEA
- POGLUT2 (protein O-glucosyltransferase 2): enables, IEA

Identifier: GO:0140562
Parent terms: is a UDP-xylosyltransferase activity
